Organism: Homo sapiens
Source: Human Phenotype Ontology gene annotations (part 1 of 2)
Further genes annotated only to more specific terms: 832

Genes with this phenotype in their diseases (391):
- ASNS: congenital microcephaly - severe encephalopathy - progressive cerebral atrophy syndrome (OMIM:615574, 3/3)
- GRIN2A: Early-onset epileptic encephalopathy and intellectual disability due to GRIN2A mutation (ORPHA:289266, occasional)
- LMNB1: Adult-onset autosomal dominant leukodystrophy (ORPHA:99027, occasional)
- PITX3: cataract 11 multiple types (OMIM:610623)
- CHKA: neurodevelopmental disorder with microcephaly, movement abnormalities, and seizures (OMIM:620023, 6/6)
- ADGRG1: bilateral frontoparietal polymicrogyria (OMIM:606854, 3/3)
- TANGO2: Recurrent metabolic encephalomyopathic crises-rhabdomyolysis-cardiac arrhythmia-intellectual disability syndrome (ORPHA:480864, occasional)
- GCSH: multiple mitochondrial dysfunctions syndrome 7 (OMIM:620423, 1/1)
- PNPO: Pyridoxamine-5-phosphate deficiency-developmental and epileptic encephalopathy (ORPHA:79096, frequent); pyridoxal phosphate-responsive seizures (OMIM:610090)
- NPAT: Familial colorectal cancer Type X (ORPHA:440437, frequent)
- SPTLC1 (serine palmitoyltransferase long chain base subunit 1): Juvenile amyotrophic lateral sclerosis (ORPHA:300605, frequent)
- EIF2AK2: leukoencephalopathy, developmental delay, and episodic neurologic regression syndrome (OMIM:618877, 8/9); Early-onset generalized limb-onset dystonia (ORPHA:256, very frequent)
- KCNA1: Episodic ataxia type 1 (ORPHA:37612, occasional)
- TREM2: Early-onset autosomal dominant Alzheimer disease (ORPHA:1020, very frequent)
- OSTM1: autosomal recessive osteopetrosis 5 (OMIM:259720, 3/5)
- GRIA4: neurodevelopmental disorder with or without seizures and gait abnormalities (OMIM:617864, 2/5)
- TPM2: congenital myopathy 23 (OMIM:609285, 1/8)
- TARS1: Trichothiodystrophy (ORPHA:33364, occasional)
- SMC3: Cornelia de Lange syndrome (ORPHA:199, very frequent)
- RBPJ: Adams-Oliver syndrome (ORPHA:974, occasional)
- RTTN: Microcephalic cortical malformations-short stature due to RTTN deficiency (ORPHA:468631, occasional)
- RAB27A (RAB27A, member RAS oncogene family): Griscelli syndrome type 2 (ORPHA:79477, occasional)
- MOCS2: sulfite oxidase deficiency due to molybdenum cofactor deficiency type B1 (OMIM:252160)
- POMT2: Muscle-eye-brain disease (ORPHA:588, frequent)
- KARS1: leukoencephalopathy, progressive, infantile-onset, with or without deafness (OMIM:619147, 1/7)
- UNC13A: neurodevelopmental disorder with hypotonia, epilepsy, and absent speech (OMIM:621455, 2/7)
- NOTCH1: Adams-Oliver syndrome (ORPHA:974, occasional)
- UGGT1: Congenital disorder of glycosylation, type IICC (OMIM:621381, 2/6)
- SCAF4: Fliedner-Zweier syndrome (OMIM:620511, 1/7)
- SAMHD1: Aicardi-Goutières syndrome (ORPHA:51, very frequent)
- MORC2: Charcot-Marie-Tooth disease axonal type 2Z (OMIM:616688, occasional); Autosomal dominant Charcot-Marie-Tooth disease type 2Z (ORPHA:466768, occasional)
- MSH6: Lynch syndrome (ORPHA:144, frequent)
- BRAF: cardiofaciocutaneous syndrome 1 (OMIM:115150)
- DTYMK: neurodegeneration, childhood-onset, with progressive microcephaly (OMIM:619847, 1/2)
- NSUN2: intellectual developmental disorder, autosomal recessive 5 (OMIM:611091, 11/14)
- DLAT: Pyruvate dehydrogenase E2 deficiency (ORPHA:79244, frequent)
- MT-ND1: Mitochondrial DNA-associated Leigh syndrome (ORPHA:255210, frequent)
- ITPR1: spinocerebellar ataxia type 29 (OMIM:117360, 1/1)
- TOE1 (target of EGR1, exonuclease): Pontocerebellar hypoplasia type 7 (ORPHA:284339, frequent); pontocerebellar hypoplasia type 7 (OMIM:614969, 8/10)
- CLP1 (cleavage factor polyribonucleotide kinase subunit 1): Pontocerebellar hypoplasia type 10 (ORPHA:411493, frequent)
- TNPO2: intellectual developmental disorder with hypotonia, impaired speech, and dysmorphic facies (OMIM:619556, 2/15)
- GNPTAB: mucolipidosis type III, alpha/beta (OMIM:252600, 1/1)
- FBXW11: neurodevelopmental, jaw, eye, and digital syndrome (OMIM:618914, 2/7)
- IREB2: neurodegeneration, early-onset, with choreoathetoid movements and microcytic anemia (OMIM:618451, 1/1)
- ITM2B: ABri amyloidosis (OMIM:176500)
- DYRK1A: DYRK1A-related intellectual disability syndrome due to 21q22.13q22.2 microdeletion (ORPHA:268261, occasional)
- APC2: cortical dysplasia, complex, with other brain malformations 10 (OMIM:618677, 4/12)
- NAGS (N-acetylglutamate synthase): hyperammonemia due to N-acetylglutamate synthase deficiency (OMIM:237310, 1/3)
- PSEN1: Early-onset autosomal dominant Alzheimer disease (ORPHA:1020, very frequent)
- GBA1: Gaucher disease-ophthalmoplegia-cardiovascular calcification syndrome (ORPHA:2072, very rare); Gaucher disease type II (OMIM:230900, 1/2); Fetal Gaucher disease (ORPHA:85212, occasional)
- SETBP1: intellectual developmental disorder, autosomal dominant 29 (OMIM:616078, 1/27); Schinzel-Giedion syndrome (ORPHA:798, very rare)
- KIF5C: complex cortical dysplasia with other brain malformations 2 (OMIM:615282, 1/1)
- KCNQ3: Self-limited infantile epilepsy (ORPHA:306, occasional)
- HSPG2: Schwartz-Jampel syndrome (ORPHA:800, very frequent)
- UBQLN2 (ubiquilin 2): Juvenile amyotrophic lateral sclerosis (ORPHA:300605, frequent)
- NOTCH2NLC: Neuronal intranuclear inclusion disease (ORPHA:2289, frequent)
- CASK: syndromic X-linked intellectual disability Najm type (OMIM:300749)
- SLC6A3 (solute carrier family 6 member 3): Infantile dystonia-parkinsonism (ORPHA:238455, frequent); classic dopamine transporter deficiency syndrome (OMIM:613135, 3/3)
- SUPT7L (SPT7 like, STAGA complex subunit gamma): FISCHER-ZIRNSAK PROGEROID SYNDROME (OMIM:621130, 1/1)
- GPT2: glutamate pyruvate transaminase 2 deficiency (OMIM:616281, 13/16)
- AARS1: Trichothiodystrophy (ORPHA:33364, occasional)
- RAD21: Cornelia de Lange syndrome (ORPHA:199, very frequent)
- POLR3A: Wiedemann-Rautenstrauch syndrome (OMIM:264090, 4/5); Wiedemann-Rautenstrauch syndrome (ORPHA:3455, frequent)
- DNAJC12: hyperphenylalaninemia due to DNAJC12 deficiency (OMIM:617384)
- NDUFA8: mitochondrial complex I deficiency, nuclear type 37 (OMIM:619272, 2/3)
- GTF2E2 (general transcription factor IIE subunit 2): Trichothiodystrophy (ORPHA:33364, occasional)
- EPCAM: Lynch syndrome (ORPHA:144, frequent)
- PIK3CA: Lynch syndrome (ORPHA:144, frequent)
- HTT: Lopes-Maciel-Rodan syndrome (OMIM:617435)
- ERCC2: Trichothiodystrophy (ORPHA:33364, occasional); COFS syndrome (ORPHA:1466, very frequent)
- WARS2: parkinsonism-dystonia 3, childhood-onset (OMIM:619738, 4/4); Infantile dystonia-parkinsonism (ORPHA:238455, frequent); neurodevelopmental disorder, mitochondrial, with abnormal movements and lactic acidosis, with or without seizures (OMIM:617710)
- MLH1: Lynch syndrome (ORPHA:144, frequent)
- PSAT1: PSAT deficiency (OMIM:610992, 1/2); Phosphoserine aminotransferase deficiency, infantile/juvenile form (ORPHA:284417, frequent)
- GLRB: Hereditary hyperekplexia (ORPHA:3197, very frequent); hyperekplexia 2 (OMIM:614619, 1/1)
- CTCF: CTCF-related neurodevelopmental disorder (OMIM:615502, 2/2)
- MT-TL1: Mitochondrial DNA-associated Leigh syndrome (ORPHA:255210, frequent)
- KCNJ6: Keppen-Lubinsky syndrome (OMIM:614098, 1/3); Keppen-Lubinsky syndrome (ORPHA:435628, frequent)
- ZNF526: Dentici-Novelli neurodevelopmental syndrome (OMIM:619877, 4/5)
- PGAP1: intellectual disability, autosomal recessive 42 (OMIM:615802, 1/2)
- SGSM3: autosomal recessive intellectual developmental disorder 84 (OMIM:620401, 1/1)
- ARHGAP31: Adams-Oliver syndrome (ORPHA:974, occasional)
- DKC1 (dyskerin pseudouridine synthase 1): Hoyeraal-Hreidarsson syndrome (ORPHA:3322, frequent)
- POMGNT1: Muscle-eye-brain disease (ORPHA:588, frequent)
- EOGT: Adams-Oliver syndrome (ORPHA:974, occasional)
- PARN: Hoyeraal-Hreidarsson syndrome (ORPHA:3322, frequent)
- KCNQ2: Self-limited infantile epilepsy (ORPHA:306, occasional); Epilepsy of infancy with migrating focal seizures (ORPHA:293181, occasional)
- TWNK: Autosomal dominant progressive external ophthalmoplegia (ORPHA:254892, very rare)
- ARL13B: Joubert syndrome 8 (OMIM:612291, 1/1)
- MT-ND5: Mitochondrial DNA-associated Leigh syndrome (ORPHA:255210, frequent)
- PPIL1: pontocerebellar hypoplasia, type 14 (OMIM:619301, 5/9)
- TMX2: neurodevelopmental disorder with microcephaly, cortical malformations, and spasticity (OMIM:618730, 8/8)
- HNRNPH2: intellectual developmental disorder, X-linked, syndromic, Bain type (OMIM:300986, 1/6)
- TP53RK: Galloway-Mowat syndrome (ORPHA:2065, occasional)
- EIF2AK3: Wolcott-Rallison syndrome (OMIM:226980)
- VAC14: striatonigral degeneration, childhood-onset (OMIM:617054, 2/2)
- ZSWIM6: neurodevelopmental disorder with movement abnormalities, abnormal gait, and autistic features (OMIM:617865, 2/7)
- SPTBN1: developmental delay, impaired speech, and behavioral abnormalities (OMIM:619475, 4/22)
- SLC2A1: Hereditary cryohydrocytosis with reduced stomatin (ORPHA:168577, occasional); Classic glucose transporter type 1 deficiency syndrome (ORPHA:71277, frequent); Stomatin-Deficient Cryohydrocytosis with Mental Retardation, Seizures, Cataracts, and Massive Hepatosplenomegaly (OMIM:608885, 1/1)
- ASXL3: Bainbridge-Ropers syndrome (OMIM:615485, 1/4); Bainbridge-Ropers syndrome (ORPHA:352577, occasional)
- POLR1A: leukodystrophy, hypomyelinating, 27 (OMIM:620675, 1/1)
- OPA1: mitochondrial DNA depletion syndrome 14B (cardioencephalomyopathic type) (OMIM:616896, 2/2)
- MT-ND4: Mitochondrial DNA-associated Leigh syndrome (ORPHA:255210, frequent)
- PRDM13: cerebellar dysfunction, impaired intellectual development, and hypogonadotropic hypogonadism (OMIM:619761, 1/3)
- LINGO1: intellectual developmental disorder, autosomal recessive 64 (OMIM:618103, 2/5)
- RTEL1 (regulator of telomere elongation helicase 1): Hoyeraal-Hreidarsson syndrome (ORPHA:3322, frequent)
- SLC30A10: Cirrhosis-dystonia-polycythemia-hypermanganesemia syndrome (ORPHA:309854, frequent)
- NARS1 (asparaginyl-tRNA synthetase 1): neurodevelopmental disorder with microcephaly, impaired language, and gait abnormalities (OMIM:619091, 1/17); neurodevelopmental disorder with microcephaly, impaired language, epilepsy, and gait abnormalities (OMIM:619092, 4/7)
- SLF2: Atelis syndrome 1 (OMIM:620184, 1/7)
- TELO2: TELO2-related intellectual disability-neurodevelopmental disorder (ORPHA:488642, occasional)
- CRLF1: Crisponi syndrome (ORPHA:1545, very frequent)
- GRIA3: syndromic X-linked intellectual disability 94 (OMIM:300699, 1/1)
- FEM1B: neurodevelopmental disorder with behavioral, ear, and skeletal abnormalities (OMIM:621263, 1/1)
- CHEK2: Familial colorectal cancer Type X (ORPHA:440437, frequent)
- NDUFAF3: mitochondrial complex I deficiency, nuclear type 18 (OMIM:618240, 3/5)
- VPS13A: Choreoacanthocytosis (ORPHA:2388, occasional)
- NALCN: Congenital limbs-face contractures-hypotonia-developmental delay syndrome (ORPHA:562528, occasional)
- NDE1: lissencephaly 4 (OMIM:614019, 2/3)
- WDR73: Galloway-Mowat syndrome (ORPHA:2065, occasional)
- PI4KA: hereditary spastic paraplegia 84 (OMIM:619621, 2/2)
- AP4B1: hereditary spastic paraplegia 47 (OMIM:614066, 3/3)
- SUCLG1: Fatal infantile lactic acidosis with methylmalonic aciduria (ORPHA:17, occasional)
- ALG11: ALG11-CDG (ORPHA:280071, frequent)
- KRAS: Lynch syndrome (ORPHA:144, frequent); cardiofaciocutaneous syndrome 1 (OMIM:115150); Encephalocraniocutaneous lipomatosis (ORPHA:2396, frequent)
- VAMP1: Autosomal dominant spastic ataxia type 1 (ORPHA:251282, very frequent)
- ADNP: Helsmoortel-Van der Aa syndrome (ORPHA:404448, very rare)
- NUP54 (nucleoporin 54): Familial infantile bilateral striatal necrosis (ORPHA:225154, occasional)
- SPOP: neurodevelopmental disorder with microcephaly and dysmorphic facies (OMIM:618828)
- PRORP: combined oxidative phosphorylation deficiency 54 (OMIM:619737, 1/8)
- SYNE1: Juvenile amyotrophic lateral sclerosis (ORPHA:300605, frequent)
- GNE: Juvenile amyotrophic lateral sclerosis (ORPHA:300605, frequent)
- B3GALNT2: Muscle-eye-brain disease (ORPHA:588, frequent)
- GMPPB: muscular dystrophy-dystroglycanopathy type B14 (OMIM:615351, 1/4); Muscle-eye-brain disease (ORPHA:588, frequent)
- PSEN2: Early-onset autosomal dominant Alzheimer disease (ORPHA:1020, very frequent)
- NFIX: Marshall-Smith syndrome (OMIM:602535, 4/15)
- STT3A: congenital disorder of glycosylation, type Iw, autosomal dominant (OMIM:619714, 5/15)
- SLC19A3: biotin-responsive basal ganglia disease (OMIM:607483)
- MBOAT7: intellectual developmental disorder, autosomal recessive 57 (OMIM:617188, 16/16)
- SIGMAR1: Juvenile amyotrophic lateral sclerosis (ORPHA:300605, frequent)
- TSEN54: pontocerebellar hypoplasia type 4 (OMIM:225753, 4/4); Pontocerebellar hypoplasia type 4 (ORPHA:166063, frequent)
- PCBD1: pterin-4 alpha-carbinolamine dehydratase 1 deficiency (OMIM:264070); Pterin-4 alpha-carbinolamine dehydratase deficiency (ORPHA:1578, occasional)
- HS2ST1: neurofacioskeletal syndrome with or without renal agenesis (OMIM:619194, 1/4)
- SCN4A: Hyperkalemic periodic paralysis (ORPHA:682, occasional); Myotonia permanens (ORPHA:99735, very frequent); Acetazolamide-responsive myotonia (ORPHA:99736, very frequent)
- PEX11B: peroxisome biogenesis disorder 14B (OMIM:614920, 1/1)
- GAD1: developmental and epileptic encephalopathy 89 (OMIM:619124, 3/11)
- JAM2: basal ganglia calcification, idiopathic, 8, autosomal recessive (OMIM:618824, 5/7)
- ZNF335: microcephalic primordial dwarfism due to ZNF335 deficiency (OMIM:615095)
- EXTL3: Skeletal dysplasia-T-cell immunodeficiency-developmental delay syndrome (ORPHA:508533, occasional)
- NSD1: Weaver syndrome (ORPHA:3447, very frequent)
- ADAR: Familial infantile bilateral striatal necrosis (ORPHA:225154, occasional); Aicardi-Goutières syndrome (ORPHA:51, very frequent)
- NAA10: Ogden syndrome (OMIM:300855, 2/8); Ogden syndrome (ORPHA:276432, occasional)
- MDH1: developmental and epileptic encephalopathy, 88 (OMIM:618959)
- TRAF7: cardiac, facial, and digital anomalies with developmental delay (OMIM:618164, 2/7)
- ATM: Familial colorectal cancer Type X (ORPHA:440437, frequent)
- MAP2K1: cardiofaciocutaneous syndrome 1 (OMIM:115150)
- PMS1: Lynch syndrome (ORPHA:144, frequent)
- CARS1: Trichothiodystrophy (ORPHA:33364, occasional)
- WDR62: microcephaly 2, primary, autosomal recessive, with or without cortical malformations (OMIM:604317, 2/9)
- APP: Early-onset autosomal dominant Alzheimer disease (ORPHA:1020, very frequent)
- RPS20: Familial colorectal cancer Type X (ORPHA:440437, frequent)
- PNP (purine nucleoside phosphorylase): Purine nucleoside phosphorylase deficiency (ORPHA:760, occasional)
- TOMM40: Early-onset autosomal dominant Alzheimer disease (ORPHA:1020, very frequent)
- ERCC1: cerebrooculofacioskeletal syndrome 4 (OMIM:610758, 1/1); COFS syndrome (ORPHA:1466, very frequent)
- AUTS2: Autism spectrum disorder due to AUTS2 deficiency (ORPHA:352490, occasional); autism spectrum disorder due to AUTS2 deficiency (OMIM:615834, 1/3)
- CRNKL1: progressive microcephaly with simplified gyral pattern and cerebellar hypoplasia (OMIM:621436, 3/3)
- CRPPA: Muscle-eye-brain disease (ORPHA:588, frequent)
- SUZ12: Weaver syndrome (ORPHA:3447, very frequent)
- MTHFS: neurodevelopmental disorder with microcephaly, epilepsy, and hypomyelination (OMIM:618367, 1/2)
- CYB5R3: Autosomal recessive methemoglobinemia (ORPHA:621, very rare); methemoglobinemia due to deficiency of methemoglobin reductase (OMIM:250800, 1/1)
- MUTYH: Familial colorectal cancer Type X (ORPHA:440437, frequent)
- RNU4ATAC: Microcephalic osteodysplastic primordial dwarfism types I and III (ORPHA:2636, very frequent)
- NIPBL: Cornelia de Lange syndrome 1 (OMIM:122470, 2/2); Cornelia de Lange syndrome (ORPHA:199, very frequent)
- ATAD1: Hereditary hyperekplexia (ORPHA:3197, very frequent); hyperekplexia 4 (OMIM:618011, 2/2)
- HEXA: Tay-Sachs disease (OMIM:272800)
- KIF11: Microcephaly-chorioretinopathy-lymphedema syndrome (ORPHA:2526, occasional)
- DBR1: Trichothiodystrophy (ORPHA:33364, occasional)
- PRRT2: Self-limited infantile epilepsy (ORPHA:306, occasional)
- ATPAF2: mitochondrial complex V (ATP synthase) deficiency, nuclear type 1 (OMIM:604273, 1/1)
- SLC25A46: neuropathy, hereditary motor and sensory, type 6B (OMIM:616505, 3/6)
- GNAI1 (G protein subunit alpha i1): neurodevelopmental disorder with hypotonia, impaired speech, and behavioral abnormalities (OMIM:619854, 2/23)
- REEP1: Autosomal dominant spastic paraplegia type 31 (ORPHA:101011, frequent)
- NDP: Norrie disease (ORPHA:649, occasional)
- SATB2: SATB2-associated syndrome due to a chromosomal rearrangement (ORPHA:251028, occasional)
- PLCB1: Epilepsy of infancy with migrating focal seizures (ORPHA:293181, occasional)
- MAP2K2: cardiofaciocutaneous syndrome 1 (OMIM:115150)
- KCNA4: microcephaly, cataracts, impaired intellectual development, and dystonia with abnormal striatum (OMIM:618284)
- AFG2A (AAA ATPase AFG2A): microcephaly-intellectual disability-sensorineural hearing loss-epilepsy-abnormal muscle tone syndrome (OMIM:616577, 3/14)
- DHCR24: Desmosterolosis (ORPHA:35107, very frequent)
- HNRNPC: intellectual developmental disorder, autosomal dominant 74 (OMIM:620688, 1/12)
- PLPBP: epilepsy, early-onset, vitamin B6-dependent (OMIM:617290, 3/7)
- PSAP: Krabbe disease due to saposin A deficiency (OMIM:611722, 2/2)
- KDM6B: neurodevelopmental disorder with coarse facies and mild distal skeletal abnormalities (OMIM:618505, 1/1)
- CACNA1A: developmental and epileptic encephalopathy, 42 (OMIM:617106)
- BRD4: Cornelia de Lange syndrome (ORPHA:199, very frequent)
- ARHGEF9: developmental and epileptic encephalopathy, 8 (OMIM:300607, 1/1); Hyperekplexia-epilepsy syndrome (ORPHA:163985, frequent)
- DARS2 (aspartyl-tRNA synthetase 2, mitochondrial): Leukoencephalopathy with brain stem and spinal cord involvement-high lactate syndrome (ORPHA:137898, very rare)
- QDPR: dihydropteridine reductase deficiency (OMIM:261630)
- ALG3: ALG3-CDG (ORPHA:79321, occasional); ALG3-congenital disorder of glycosylation (OMIM:601110)
- POMT1: Muscle-eye-brain disease (ORPHA:588, frequent)
- FKTN: Muscle-eye-brain disease (ORPHA:588, frequent)
- WLS: Zaki syndrome (OMIM:619648, 1/8)
- NUP107 (nucleoporin 107): Galloway-Mowat syndrome (ORPHA:2065, occasional)

Phenotype: Hypertonia
A condition in which there is increased muscle tone so that arms or legs, for example, are stiff and difficult to move.
Identifier: HP:0001276
Synonyms: Hypertonicity; Increased muscle tone
Parent terms: is a Abnormal muscle tone
Child terms with annotated genes: Spasticity (970); Rigidity (236); Limb hypertonia (184); Neck hypertonia (1)
